Relations of Homo sapiens ZNF410 in curated interaction databases, through Pathway Commons

ZNF410 interacts with ABHD8 (IntAct/BioGRID) [PMID 32296183]; AGR2 (IntAct) [PMID 32296183]; APP (BioGRID) [PMID 21832049]; ARHGEF9 (IntAct) [PMID 32296183]; BANP (IntAct/BioGRID) [PMID 32296183]; BLZF1 (IntAct/BioGRID) [PMID 20211142, 25416956, 32296183]; CAPN3 (IntAct) [PMID 32296183]; CCNG2 (BioGRID) [PMID 32296183]; CDKN2A (HPRD) [PMID 12370286]; CEP70 (IntAct/BioGRID) [PMID 25416956]; COL10A1 (IntAct) [PMID 32296183]; CSNK2B (IntAct/BioGRID) [PMID 32296183]; DDIT4L (IntAct) [PMID 32296183]; DPEP2NB (IntAct/BioGRID) [PMID 32296183]; DVL2 (IntAct/BioGRID) [PMID 27107012]; E2F1 (BIND) [PMID 12808131]; FAM9B (IntAct/BioGRID) [PMID 25416956]; FHL2 (IntAct/BioGRID) [PMID 32296183]; FSD2 (IntAct/BioGRID) [PMID 25416956, 32296183]; GFAP (IntAct) [PMID 32814053]; GLRX3 (IntAct) [PMID 32296183]; GOLGA2 (IntAct/BioGRID) [PMID 25416956, 27107012]; GOLGA6L9 (IntAct/BioGRID) [PMID 32296183]; HNF4A (BIND) [PMID 14988562]; HOXB2 (IntAct/BioGRID) [PMID 32296183].
ZNF410 interacts with IQUB (IntAct/BioGRID) [PMID 32296183]; IRAK1BP1 (IntAct/BioGRID) [PMID 32296183]; KRT40 (IntAct/BioGRID) [PMID 32296183]; LIMS1 (IntAct/BioGRID) [PMID 32296183]; LMO2 (IntAct/BioGRID) [PMID 32296183]; LMO4 (IntAct/BioGRID) [PMID 32296183]; LNX2 (IntAct/BioGRID) [PMID 27107012]; LRIF1 (IntAct/BioGRID) [PMID 32296183]; MAX (BIND) [PMID 12808131]; MEOX1 (IntAct/BioGRID) [PMID 32296183]; MEOX2 (BioGRID) [PMID 32296183]; MID2 (IntAct/BioGRID) [PMID 32296183]; MTUS2 (IntAct/BioGRID) [PMID 25416956]; MYC (BIND) [PMID 12808131]; MYZAP (IntAct/BioGRID/HPRD) [PMID 16169070]; NDUFAB1 (IntAct/BioGRID) [PMID 32296183]; NDUFV2 (IntAct) [PMID 32814053]; NOSIP (IntAct/BioGRID) [PMID 32296183]; OSM (IntAct/BioGRID) [PMID 27107012]; PAX6 (IntAct/BioGRID) [PMID 32296183]; PDE4DIP (IntAct/BioGRID) [PMID 32296183]; PICK1 (IntAct/BioGRID) [PMID 32296183]; PNMA1 (IntAct/BioGRID) [PMID 27107012]; POGZ (IntAct/BioGRID) [PMID 32296183]; POLR2G (IntAct/BioGRID) [PMID 32296183].
ZNF410 interacts with POLR2M (IntAct/BioGRID/HPRD) [PMID 16169070]; POU6F2 (IntAct/BioGRID) [PMID 32296183]; PPM1K (IntAct/BioGRID) [PMID 32296183]; PPP1R16B (IntAct/BioGRID) [PMID 27107012]; PRKAR1B (IntAct/BioGRID) [PMID 32296183]; RAB3IP (IntAct/BioGRID) [PMID 25416956, 32296183]; RASSF3 (IntAct/BioGRID) [PMID 32296183]; RCN1 (IntAct/BioGRID) [PMID 32296183]; RPRD1A (IntAct/BioGRID) [PMID 32296183]; SERTAD1 (IntAct/BioGRID) [PMID 25416956, 32296183]; STAT5B (IntAct) [PMID 32296183]; TAF1 (BIND) [PMID 12808131]; TRAF2 (IntAct/BioGRID) [PMID 25416956, 32296183]; TRIM35 (IntAct/BioGRID) [PMID 32296183]; TSGA10 (IntAct/BioGRID) [PMID 25416956, 32296183]; TTC23 (IntAct) [PMID 32296183]; UHRF2 (IntAct/BioGRID) [PMID 32296183]; VBP1 (IntAct/BioGRID) [PMID 32296183]; ZNF24 (IntAct/BioGRID) [PMID 32296183]; ZNF397 (IntAct/BioGRID) [PMID 25416956].